Transcription factor: ZNF575 (zinc finger protein 575)
Species: Homo sapiens
Database: ChEA3, GTEx co-expression library
Content: the 300 genes whose expression follows the factor's most closely across GTEx samples

Co-expressed genes (300):
HCFC1R1, NTHL1, METTL26, DYNLRB1, ITGA9-AS1, TMEM240, RCOR2, UBXN4, BOLA3-DT, REX1BD, ZC3H12B, SNX15, SMIM8, SPIN2B, ZNF771, SERGEF, FAM66C, TSPYL3, SRI, ABHD14A, AIFM3, ZNF428, TEDC1, ANKLE2, ATP2B1-AS1,
ADAP1, CYFIP2, FBXL15, DDX3X, PDZD4, PRRT1, OGG1, MYPOP, ZSWIM9, CA11, ARHGEF9, CIDECP1, KHDC1, C1QTNF4, TMEM121, ZNF576, CDK5, NECTIN2, THYN1, PPP2R5B, DUSP8, SPRYD3, KLHL22, B4GALNT1, EIF4G1,
FDX2, TRIM46, ANKHD1, SNAI3-AS1, PRRT3, PELI3, AGAP2, LRP3, LYSMD2, MCRIP1, AIP, ALKBH6, ZNF775, MBLAC1, LGI1, THRA, EID2B, DLG4, ARFGEF1, SAMD14, NABP2, AFDN, POU6F1, ZNF835, PIANP,
IGSF8, SLC45A1, IDH3G, GABBR1, CAMK2G, FKBP1B, TBCB, ST6GALNAC6, SYT11, LINC01963, RIPPLY2, PRELID3A, ARID2, PRR7, JPH4, AP1G1, NAGPA, KIRREL3, AJM1, TMEM25, DTNBP1, KCNA2, C12orf43, SUGT1P3, CCDC106,
ARHGAP44, CLIP3, CEND1, IQSEC1, AMMECR1L, ALG1L9P, LPCAT4, FAM168A, CACNB3, LOH12CR2, RUSC1, MAGI2, SCN2B, ACTL6B, MAPK3, PPP2R2B, NALCN, ITM2C, CPLX1, NEURL1, ZNF582-DT, DSTNP2, SNX32, TAB1, NLGN3,
ABR, ASXL1, BABAM1, SGTB, MPND, PHYHIP, LASP1NB, CNRIP1, PPP5D1P, CCNT1, SREK1, LRRC4B, TSPAN7, KCNK4, PIGX, FN3KRP, B4GALNT4, RREB1, LAGE3, GPRC5D-AS1, CORO2B, PRMT8, SNN, MMP17, CHST10,
BRINP1, DPF1, GAPVD1, AMIGO1, GBA1LP, ZCCHC18, SLC25A23, HSPBP1, HHIPL1, MEGF8, CA7, GRIN1, POLR2F, WDR26, INPP4A, ASIC1, OSER1-DT, CALM1, CBX7, CCM2, TRPM2, ADGRB3, GARNL3, MZT1, KYAT1,
ARL3, MAGEE1, CASKIN1, MAST3, TMEM161B-DT, NAT14, CGREF1, BAZ2A, ZC4H2, TFPT, MMP16, DLGAP3, ZMYM2, SMIM45, APBB1, PDXP, TTC7B, PSMG3-AS1, ADGRB2, GDI1, DHX32, TMEM242, CBX6, ADGRL3, C20orf203,
TSLIG3C, PPP4R3A, MATK, RGS7, KIF3C, LMTK3, RPRML, ZIM2-AS1, GEMIN4, FAM171A2, TTBK1, REEP2, CKB, FBXL16, MAP3K10, VAMP2, IQSEC2, TMOD2, PSD, RUNDC3A, TMEM160, C1orf216, ELOA, PPP1R3F, DMTN,
PPP3R1, HNRNPH1, RASGEF1A, ATP6V0E2, KRT222, ZNF517, GNAO1, CELF5, TPR, RAB40B, NDP, IRF2BP1, MICU3, CCDC186, STMN3, NRXN1, VSTM2B, TAFA5, APC2, ETF1, CPNE6, LINC01990, SEZ6, C2CD2L, UBE2D3,
IPO4, WNT10B, CAMTA1, GDAP1L1, RAB3A, PFN2, FGFBP3, BRSK1, ZNF25, SEPTIN5, ITPKA, LINC01750, CRTC1, NLGN2, XPO5, CACNG7, DNAJC27-AS1, CAMK2B, YJEFN3, SNPH, BEND6, BTBD2, JPH3, NDRG3, ITPK1,
HPF1, ILF2, SV2A, PPP1R9B, SHISA7, LYRM9, PRRT2, ATP2B2, CNKSR2, LINC01637, TPRG1L, PACSIN1, GNG3, EIF4A1, EHMT2, NUDCD3, PRAF2, CCDC85B, SYT3, LRRTM1, CUEDC2, TAGLN3, PURG, PFDN1, SMARCD3
